Curated Gene Ontology annotations of one organism
Evidence codes: ISS sequence or structural similarity

ribonuclease T2 activity (molecular function, GO:0033897)
- Q01499 (Genome polyprotein): enables, ISS

host cell cytoplasm (cellular component, GO:0030430)
- Q01499: located in, ISS

host cell membrane (cellular component, GO:0033644)
- Q01499: located in, ISS

virion membrane (cellular component, GO:0055036)
- Q01499: located in, ISS

Organism: Bovine viral diarrhea virus 1-SD1
